# H4 histone acetyltransferase complex

Organism: Caenorhabditis elegans
Source: Gene Ontology annotations
Aspect: cellular component
Evidence codes: IEA electronic annotation

A protein complex which is capable of H4 histone acetyltransferase activity.

Genes annotated directly (1):
- mys-2 (Histone acetyltransferase): part of, IEA

Further genes annotated to more specific terms (18):
- ZK1127.3 (EAF7 family protein)
- lsy-13 (ING family member lsy-13)
- cec-7 (Chromo domain-containing protein)
- sumv-2 (Protein sumv-2)
- swsn-6 (Actin-related protein 4)
- mrg-1 (Mortality factor related protein 1)
- ing-3 (Inhibitor of growth protein)
- mys-1 (Histone acetyltransferase Tip60 homolog)
- epc-1 (Enhancer of polycomb-like protein)
- ekl-4 (DNA methyltransferase 1-associated protein 1)
- wdr-5.1 (WD repeat-containing protein wdr-5.1)
- Y105E8B.7 (YEATS domain-containing protein)
- trr-1 (Transcription-associated protein 1)
- gfl-1 (YEATS domain-containing protein)
- mcrs-1 (FHA domain-containing protein)
- Y43H11AL.1 (ING domain-containing protein;PHD-type domain-containing protein)
- B0025.4 (Chromatin modification-related protein MEAF6)
- F59E12.1 (Bromo domain-containing protein)

Identifier: GO:1902562
Parent terms: is a histone acetyltransferase complex
Child terms with annotated genes: H4/H2A histone acetyltransferase complex (16); NSL complex (4); MSL complex (1)
